# ATPASE COMPLEX

Organism: Homo sapiens
Source: Enrichr library COMPARTMENTS Curated 2025
Set type: proteins located in a subcellular compartment
Resource: https://compartments.jensenlab.org/Search

Genes (95):
- ACTL6A (actin like 6A)
- ACTL6B (actin like 6B)
- ACTR5 (actin related protein 5)
- ACTR6 (actin related protein 6)
- ACTR8 (actin related protein 8)
- ANP32E (acidic nuclear phosphoprotein 32 family member E)
- ARID1A (AT-rich interaction domain 1A)
- ARID1B (AT-rich interaction domain 1B)
- ARID2 (AT-rich interaction domain 2)
- BAZ1A (bromodomain adjacent to zinc finger domain 1A)
- BAZ1B (bromodomain adjacent to zinc finger domain 1B)
- BAZ2A (bromodomain adjacent to zinc finger domain 2A)
- BCL11A (BCL11 transcription factor A)
- BCL11B (BCL11 transcription factor B)
- BCL7A (BAF chromatin remodeling complex subunit BCL7A)
- BCL7B (BAF chromatin remodeling complex subunit BCL7B)
- BCL7C (BAF chromatin remodeling complex subunit BCL7C)
- BICRA (BRD4 interacting chromatin remodeling complex associated protein)
- BICRAL (BICRA like chromatin remodeling complex associated protein)
- BPTF (bromodomain PHD finger transcription factor)
- BRD7 (bromodomain containing 7)
- BRD8 (bromodomain containing 8)
- BRD9 (bromodomain containing 9)
- CDK2AP1 (cyclin dependent kinase 2 associated protein 1)
- CDK2AP2 (cyclin dependent kinase 2 associated protein 2)
- CECR2 (CECR2 histone acetyl-lysine reader)
- CFDP1 (chromatin remodeling protein CFDP1)
- CHD3 (chromodomain helicase DNA binding protein 3)
- CHD4 (chromodomain helicase DNA binding protein 4)
- CHD6 (chromodomain helicase DNA binding protein 6)
- CHRAC1 (chromatin accessibility complex subunit 1)
- DDX56 (DEAD-box helicase 56)
- DEK (DEK proto-oncogene)
- DMAP1 (DNA methyltransferase 1 associated protein 1)
- DPEP2 (dipeptidase 2)
- DPEP3 (dipeptidase 3)
- DPF1 (double PHD fingers 1)
- DPF2 (double PHD fingers 2)
- DPF3 (double PHD fingers 3)
- EP400 (E1A binding protein p400)
- ERCC6 (ERCC excision repair 6, chromatin remodeling factor)
- GATAD2A (GATA zinc finger domain containing 2A)
- GATAD2B (GATA zinc finger domain containing 2B)
- HDAC1 (histone deacetylase 1)
- HDAC2 (histone deacetylase 2)
- HMGXB4 (HMG-box containing 4)
- ING3 (inhibitor of growth family member 3)
- INO80 (INO80 complex ATPase subunit)
- INO80B (INO80 complex subunit B)
- INO80C (INO80 complex subunit C)
- INO80D (INO80 complex subunit D)
- INO80E (INO80 complex subunit E)
- KAT5 (lysine acetyltransferase 5)
- LUZP1 (leucine zipper protein 1)
- MCRS1 (microspherule protein 1)
- MTA1 (metastasis associated 1)
- MTA2 (metastasis associated 1 family member 2)
- MTA3 (metastasis associated 1 family member 3)
- MYBBP1A (MYB binding protein 1a)
- MYO1E (myosin IE)
- NCR1 (natural cytotoxicity triggering receptor 1)
- NFRKB (nuclear factor related to kappaB binding protein)
- PBRM1 (polybromo 1)
- PHF10 (PHD finger protein 10)
- POLE3 (DNA polymerase epsilon 3, accessory subunit)
- POTEF (POTE ankyrin domain family member F)
- PTPRA (protein tyrosine phosphatase receptor type A)
- RB1 (RB transcriptional corepressor 1)
- RBBP4 (RB binding protein 4, chromatin remodeling factor)
- RBBP7 (RB binding protein 7, chromatin remodeling factor)
- RSF1 (remodeling and spacing factor 1)
- RUVBL1 (RuvB like AAA ATPase 1)
- RUVBL2 (RuvB like AAA ATPase 2)
- SF3B1 (splicing factor 3b subunit 1)
- SMARCA1 (SNF2 related chromatin remodeling ATPase 1)
- SMARCA2 (SWI/SNF related BAF chromatin remodeling complex subunit ATPase 2)
- SMARCA4 (SWI/SNF related BAF chromatin remodeling complex subunit ATPase 4)
- SMARCA5 (SNF2 related chromatin remodeling ATPase 5)
- SMARCB1 (SWI/SNF related BAF chromatin remodeling complex subunit B1)
- SMARCC1 (SWI/SNF related BAF chromatin remodeling complex subunit C1)
- SMARCC2 (SWI/SNF related BAF chromatin remodeling complex subunit C2)
- SMARCD1 (SWI/SNF related BAF chromatin remodeling complex subunit D1)
- SMARCD2 (SWI/SNF related BAF chromatin remodeling complex subunit D2)
- SMARCD3 (SWI/SNF related BAF chromatin remodeling complex subunit D3)
- SMARCE1 (SWI/SNF related BAF chromatin remodeling complex subunit E1)
- SRCAP (Snf2 related CREBBP activator protein)
- SS18 (SS18 subunit of BAF chromatin remodeling complex)
- SUZ12 (SUZ12 polycomb repressive complex 2 subunit)
- TFPT (TCF3 fusion partner)
- TRRAP (transformation/transcription domain associated protein)
- UCHL5 (ubiquitin C-terminal hydrolase L5)
- VPS4A (vacuolar protein sorting 4 homolog A)
- VPS4B (vacuolar protein sorting 4 homolog B)
- YY1 (YY1 transcription factor)
- ZNHIT1 (zinc finger HIT-type containing 1)
